Organism: Homo sapiens
Source: Harmonizome dataset COSMIC Cell Line Gene Mutation Profiles
Set type: cell line
Association: gene-cell line associations by mutation of gene in cell line
Measurement: gene mutation by data aggregation

Genes (599):
JAKMIP1, BUB1B, PCLO, EWSR1, RPP30, SP3, MAP3K4, HERC1, MEFV, UBC, ESD, DGKZ, IRX6, BMPER, MAP7D2, SLC38A2, DST, FBLIM1, BTBD8, LBP, ZMYND12, BBS7, CXCL5, UVRAG, AURKB,
LRP1, PGBD3, PDE2A, TRIM38, MRPL15, ADAMTSL2, ENPP5, NCOA6, ZDHHC5, CELSR2, NAV3, PCDHGA6, ARNT2, RELN, BRINP3, VPS13D, MYCBP2, RRBP1, CPO, HLA-C, NAPEPLD, TNFAIP6, NAA30, CELA3B, MOGAT1,
DIXDC1, ARAP3, COL5A3, DHX57, MCTP2, APOL6, SLC2A4, BECN1, EPC2, APPL1, MAMLD1, NUAK2, FSD2, SESN1, MATR3, FN1, PHKA2, ST6GAL2, CYP27A1, MYH7B, GLI3, NAP1L3, MUC6, RHOG, RTL3,
BICD2, FOXP2, SNX10, CDH1, CDSN, VRTN, SDK1, ABCB5, NOD2, GABRR1, TMEM179B, ADAM2, CELSR1, VCAN, CYP4F3, ADNP, NOP2, ALDH2, MYT1L, MINDY4, CT45A1, USP32, SERPINA10, ITIH1, PDZD4,
SPAG4, DDX46, EPHB1, OR4N4, INPP1, GCNA, TNKS, PSG3, IL17D, PHF20L1, FAM120C, SCN5A, AKAP6, TRIM26, NME8, TEX11, AHNAK2, ARID2, CABIN1, ADAMTS17, ZNF292, BRWD1, OOEP, ADAMTS2, ZDHHC14,
TMEM86A, ABCA7, NUP58, ALMS1, POLD1, CPT1A, GALNT10, PIEZO1, IQGAP2, UGT2B11, SQOR, GBX1, UBR5, OSGIN2, ZNF804A, ADRB2, MCM5, OR5K4, PRKG1, FANCA, MUC12, AP3B2, WNK4, FLG, LRRC31,
TRIOBP, ZFYVE1, CAND2, GLIS3, DDRGK1, MRS2, SLC27A6, FZD7, ADCY10, PLEKHA7, MAPKBP1, FLG2, CNTNAP4, TEX15, OR2M5, DSG3, RAPGEF6, ARMC3, UACA, SYT12, SAGE1, DRC1, CALCOCO1, SRCAP, BMP2K,
DYSF, ARHGAP6, PTCH2, ABR, OTOGL, ARC, ADM, INSM2, GDF2, HYAL4, ENTREP1, SIGLEC1, TCP11L2, MAGEC1, GCK, RIMS1, CAVIN4, CMYA5, PIP4K2A, ZBED4, ADCY7, SPTBN5, KCNJ3, NCOR1, NEXMIF,
DSG1, CYP4Z1, CNTN3, FCHSD1, ATP13A2, DOCK1, DISP1, HYCC2, ARHGAP17, LRRIQ3, GRAMD2A, TBC1D1, CLEC4D, TAS2R40, GCG, AP1G1, ZNF446, PDE4DIP, ARHGAP27, KCNIP3, KLHL4, CLCA2, BTBD7, IGSF10, NUCLEOLIN,
COL22A1, RERE, BRD4, FRG1, ARHGAP10, VWF, MGAM, PEX11B, CLCN6, ATP2B2, STOML2, ARMC7, SSC5D, SLC25A24, CTTNBP2NL, EPB41L1, URB2, PMP22, SHANK1, CCNT1, TTLL8, ARMC2, TTLL4, ZNF222, SCN2A,
AQP10, TWIST1, AARS1, MKI67, RABGAP1, ITPR1, OR4K17, MUC4, ZP4, NWD2, GCSAM, SLC9A9, LDB2, SPEN, QTGAL, IPO5, SPATS2L, VWA8, PPFIA4, TLN2, HDAC4, DDAH2, NCKAP5, C9, EPS15,
POC5, PLA2G2C, GRB10, CEP43, GAPDHS, TMED2, MUC16, DUOX2, APOA5, PCDHGB4, TTC29, MTO1, TRPM1, SCN4A, TLR4, SOX3, DOT1L, ZFHX4, CDHR5, TANC2, OR5B21, C5AR1, ALPL, CES3, SCN10A,
APOM, PHC3, STYXL1, ARPC1B, LRRC7, OR4K14, DNAH7, OR2B6, NHLRC1, ZBTB3, KIF13A, MRM1, PLXNA3, DNAH3, TIAM1, CUL1, CEP295, GALNT16, BLTP1, VPS41, PIWIL1, RPS6KC1, TBL1XR1, ROPN1L, FAT2,
TPTE, UGT2B7, REC8, DIAPH3, IK, PTPRZ1, GLRX2, CCDC150, EVC, NUP133, EP300, RYR1, TBC1D3P2, SRFBP1, ACSF3, ANGPTL2, SLC29A2, USP39, ZSCAN29, ANKRD12, MYO1E, PKDREJ, TBCE, B3GALT5, SPAG17,
HMGCS1, KRAS, ABCA9, SEC61A1, ABCA13, TTK, ANKRD42, FAM181A, CGB7, KCNQ5, PIP5K1A, PGK2, SLC17A7, TNRC6A, SCN7A, GABARAP, AR, ZW10, HOXB3, ZFPL1, OR51T1, CXADR, CACNA1I, ANG, PPP1R13B,
SLC5A11, DARS2, NSMCE2, DDX54, TTN, PAPOLB, FREM2, WDR19, KCNH8, SFMBT2, TAPBP, OR5M8, SBNO1, RNF128, TERF1, ZNF33A, SEPTIN7, ANKRD36, KRT14, HSCB, DOCK10, TGM1, LILRA6, GABBR1, RNF180,
POLH, LAMA1, EIF4EBP1, TPT1, SNX19, DIS3L, LTN1, TTF1, ZXDB, MS4A1, CATSPERB, CHUK, PLEKHS1, MED24, IRF9, GRK5, GAS2L3, TMPRSS13, RPE65, APC, FEZ2, CUL9, NFASC, NOLC1, FAM8A1,
GON4L, COP1, HSD17B4, TCF20, ECPAS, PCED1A, ASIC3, OLFML2A, KRT9, WDR1, FNBP1, APOB, SETX, TRIO, TAF7L, NUMBL, LARP7, B3GLCT, ZNF175, ABCA3, XRCC4, COQ10B, KCNJ13, REV3L, SACS,
USP20, CNOT4, SHANK2, NIPSNAP3A, MROH2A, FCRL5, SEC23IP, ABCF3, ARID4A, TMPRSS5, ZNF106, PTPN14, HPS3, PM20D1, USP53, MRE11, SALL1, ANKRD36C, ACVR1C, SLC25A53, TSNARE1, RSPH10B, TNR, PDZD2, PCDHA6,
TUT1, POLR3E, CD3E, RBM15, RNASEH1, EFCAB5, ASAP3, ASTE1, LIMD1, ZDHHC3, KCNU1, POP1, PLOD3, KIAA0408, ADGRA1, GRIP1, PIKFYVE, MAGEC3, ZNF217, PTPDC1, OR4C5, NBPF14, LRP6, MATN2, SLC38A12,
FBXW10B, SNX31, POLR3B, ANKRD35, AADACL2, RUBCNL, COCH, IGSF3, SH3TC2, PKN2, ZNF691, FBXW7, WWC2, GTF2F1, TAF2, SMAD4, ZFX, PPP2R5D, PC, NUCB2, FLNC, ITGAV, FKBP7, OR1L1, HEPHL1,
RBM10, MYLIP, LIPI, TP53, ANKRD13D, OR52B4, HDX, PKD1, UBE4B, NLGN2, ATP11A, ERAS, SHCBP1L, SIK2, KY, CDH4, DNAJC28, VPS33B, MYO5C, INPP5D, PVALB, RAI14, RADIL, SP2, PLXDC2,
YBX1, DMTF1, SMG5, TEP1, BCORL1, WTIP, TMED3, ZNF326, NSD1, FOXS1, PPFIA2, ANO2, HYDIN, SEC31B, MPDZ, EXOC2, KSR2, USP29, UPK2, PTRHD1, SOX17, MPPED2, AADACL4, FAM47E, B4GALT2,
S100A12, USP43, UNC13C, NHERF4, SLC2A1, SEMA6B, PENK, CEP57, COL12A1, HAGH, ACACA, MYOG, DCAF4L1, RIPOR3, CCDC88C, DNAJC2, ENTREP3, OBP2B, ANAPC5, ZNF654, ITGA1, TESC, OPLAH, GTF2IRD2

Gene list: RCM-1
